Dactylis glomerata: curated Gene Ontology annotations
Source: UniProt-GOA
Evidence codes: ISS sequence or structural similarity

plant-type cell wall loosening (biological process, GO:0009828)
- P93124 (Pollen allergen Dac g 3): involved in, ISS
